# regulation of mitotic sister chromatid segregation

Organism: Homo sapiens
Source: Harmonizome dataset GO Biological Process Annotations
Set type: biological process
Association: gene-biological process associations from curated gene annotations
Measurement: association by literature curation

Any process that modulates the frequency, rate or extent of sister chromatid segregation during mitosis. (Gene Ontology, GO_0033047)

Genes (44):
ANAPC1, ANAPC10, ANAPC11, ANAPC2, ANAPC4, ANAPC5, ANAPC7, APC, ATM, BECN1, BUB1, BUB1B, BUB3, CDC16, CDC20, CDC23, CDC26, CDC27, CENPF, CIT, CSNK2A1, CSNK2A2, CUL3, DLGAP5, ESPL1,
FBXO5, KLHL22, MAD1L1, MAD2L1, MAD2L2, NSMCE2, PLK1, PSMG2, PTEN, RB1, SMC5, STIL, TEX14, TPR, TTK, UBE2C, UBE2D1, UBE2E1, ZNF207

Link: http://amigo.geneontology.org/amigo/term/GO:0033047
